# Chagas disease (American trypanosomiasis)

Organism: Homo sapiens
Source: miEAA, miRPathDB KEGG mature

microRNAs (45):
hsa-miR-1-3p, hsa-miR-101-3p, hsa-miR-106a-5p, hsa-miR-125a-5p, hsa-miR-126-3p, hsa-miR-133b, hsa-miR-138-5p, hsa-miR-139-5p, hsa-miR-143-3p, hsa-miR-145-5p, hsa-miR-146a-5p, hsa-miR-146b-5p, hsa-miR-155-5p, hsa-miR-15b-5p, hsa-miR-18a-5p, hsa-miR-196b-5p, hsa-miR-199a-5p, hsa-miR-19a-3p, hsa-miR-203a-3p, hsa-miR-206, hsa-miR-21-5p, hsa-miR-219b-5p, hsa-miR-223-3p, hsa-miR-23a-3p, hsa-miR-29a-3p,
hsa-miR-29b-1-5p, hsa-miR-29b-3p, hsa-miR-3134, hsa-miR-346, hsa-miR-34a-5p, hsa-miR-409-3p, hsa-miR-422a, hsa-miR-451a, hsa-miR-486-5p, hsa-miR-503-3p, hsa-miR-5089-3p, hsa-miR-590-5p, hsa-miR-663a, hsa-miR-668-3p, hsa-miR-6786-3p, hsa-miR-6853-5p, hsa-miR-7-5p, hsa-miR-708-5p, hsa-miR-887-3p, hsa-miR-9-3p
